Organism: Nakaseomyces glabratus CBS 138
Source: Gene Ontology annotations
Aspect: molecular function
Evidence codes: IEA electronic annotation

Genes annotated directly (1):
- SPE2: enables, IEA

GO term: adenosylmethionine decarboxylase activity
Catalysis of the reaction: S-adenosyl-L-methionine + H+ = S-adenosylmethioninamine + CO2.
Identifier: GO:0004014
Synonyms: adenosyl methionine decarboxylase activity
Parent terms: is a carboxy-lyase activity
